Leading Strand Synthesis
Homo sapiens, Harmonizome dataset Reactome Pathways 2024

Link: https://reactome.org/PathwayBrowser/#/R-HSA-69109
Set type: pathway
Association: protein-pathway associations from curated pathways
Measurement: association by literature curation

Genes (14):
- RFC5 (replication factor C subunit 5)
- PRIM2 (DNA primase subunit 2)
- POLA2 (DNA polymerase alpha 2, accessory subunit)
- RFC3 (replication factor C subunit 3)
- RFC4 (replication factor C subunit 4)
- PCNA (proliferating cell nuclear antigen)
- POLD1 (DNA polymerase delta 1, catalytic subunit)
- RFC1 (replication factor C subunit 1)
- RFC2 (replication factor C subunit 2)
- POLD2 (DNA polymerase delta 2, accessory subunit)
- POLD3 (DNA polymerase delta 3, accessory subunit)
- PRIM1 (DNA primase subunit 1)
- POLA1 (DNA polymerase alpha 1, catalytic subunit)
- POLD4 (DNA polymerase delta 4, accessory subunit)
